GO term: 5-aminolevulinate synthase activity
Species: Candidozyma auris
Database: Gene Ontology annotations
Description: Catalysis of the reaction: glycine + H+ + succinyl-CoA = 5-aminolevulinate + CO2 + CoA.
Identifier: GO:0003870
Parent terms: is a N-succinyltransferase activity
Aspect: molecular function
Evidence codes: IEA electronic annotation

Genes annotated directly (1):
- CJI97_002548: enables, IEA
